efl-1 (E2F/DP family winged-helix DNA-binding domain-containing protein) (part 2 of 2)
Caenorhabditis elegans, UniBind robust binding sites

Method: ChIP-seq peaks with a well-placed motif match, within 500 bases of a transcription start site

Genes with a site, most supported first, continued:
Y106G6E.7, ned-8, 21ur-14951, tag-353, F25D7.9, F25D7.11, sec-8, Y106G6H.6, lst-1, B0511.19, mppe-1, B0511.16, B0511.12, spcs-1, dxbp-1, Y52B11A.10, spe-9, C17D12.t2, F11A6.15, Y47H9C.12, Y47H9C.14, Y53C10A.1, F58D5.t1, coa-5, car-1,
fkb-8, F22G12.t1, T04D3.1, tads-1, Y48G10A.1, atg-4.1, Y37H9A.4, rps-6, usp-3, Y71A12B.30, Y71A12B.31, ZK849.1, fbxb-69, frm-1, set-10, gmeb-1, mir-8186.1, mir-8186.2, ascc-1, sftb-6, luc-7L3, W08F4.7, Y51H7C.3, bath-19, math-1,
Y59C2A.3, F54A3.10, K02F6.7, srpa-72, F08D12.12, nhr-88, K08A2.11, lin-8, F14D2.14, C16C8.t1, C16C8.t2, C16C8.24, col-72, F12E12.3, F12E12.6, F12E12.1, rhgf-2, C16A11.4, H20J04.6, toe-1, dcaf-13, twk-2, C27D6.14, C34F11.13, F07F6.2,
rfgp-2, cdc-14, fzo-1, vps-35, C30B5.2, rbmx-2, clec-88, ani-2, T14B4.8, T14B4.t1, pmp-2, eif-2Bgamma, C52E12.t2, C52E12.t3, C52E12.8, F10E7.2, F10E7.12, C27H5.2, cnep-1, F45E12.5, aka-1, ubc-6, 21ur-12243, T05A6.9, T05A6.10,
21ur-14449, fars-3, rer-1, cct-2, tdp-1, F44G4.3, T24B8.12, T24B8.3, 21ur-14806, T24B8.22, C01G6.3, srh-48, C06C3.5, C06C3.13, mex-6, F35H8.t1, F35H8.10, tag-124, E02H1.1, Y53C12B.8, lin-56, myrf-1, F59B10.7, R166.8, R166.9,
R166.7, ccm-3, rsp-7, snu-13, M28.13, M106.8, R03D7.2, F33A8.11, B0491.11, aars-1, rga-1, F54D5.9, F54D5.7, F54D5.19, din-1, F07A11.10, F07A11.15, ZK20.8, coa-7, F13D12.11, K12D12.5, Y17G7A.4, W03C9.t1, W03C9.11, nadk-2,
Y57A10A.14, Y57A10A.37, Y57A10A.38, Y57A10A.39, F18A11.5, F18A11.3, mecr-1, lec-1, pqn-27, E01G4.3, mir-4929, rpoa-1, F08G2.15, cup-14, ndub-8, W07G1.23, Y48B6A.10, Y54G11A.3, K04B12.2, K04B12.8, W01D2.7, W01D2.9, ubc-20, C24A1.8, moma-1,
fbxa-63, fbxa-77, M01E10.t2, Y54F10BM.12, nhr-239, Y54F10AR.1, Y71H2B.4, cosa-1, tbcc-1, clpf-1, C46F11.4, linc-82, wdr-5.1, cyp-25A4, 21ur-14909, acs-19, T02C12.6, T02C12.7, dcn-1, F56F3.t1, ppm-2, acy-1, F17C8.10, mip-1, tag-340,
F26F4.8, C26E6.15, smcr-8, vtip-1, alh-1, cah-1, Y54H5A.5, gars-1, moc-6, ZC155.4, toc-1, daf-41, disl-2, T24G10.2, F48E8.8, C05H8.3, C05H8.4, dpff-1, nop-1, stt-3, gen-1, T12A2.20, F47D12.9, C05D11.13, F27B3.7,
odr-4, sls-2.16, B0280.22, sls-2.18, B0280.21, srb-7, R151.11, F56C9.10, T20B12.12, ZK686.2, snu-23, cit-1.1, C14B9.t1, C14B9.14, phka-1, mrpl-18, mrps-9, ZC262.2, mrps-18A, F42H10.t1, F42H10.10, fip-1, F22B7.t1, F22B7.16, ZK370.10,
ZK370.11, F44E2.3, R08D7.8, B0464.6, B0464.9, ZK632.12, K08E5.10, unc-69, ostf-4, ttr-15, acdh-11, hpr-9, lron-10, klp-7, K11D9.7, Y47D3A.5, Y47D3B.14, Y66D12A.8, crh-1, Y41C4A.31, C24H11.2, C24H11.t1, C24H11.13, Y56A3A.22, pifk-1A,
glel-1, Y111B2A.1, Y111B2A.2, sql-1, epc-1, Y111B2A.34, Y37D8A.2, Y37D8A.25, Y37D8A.28, dbd-14, ZK1010.t1, F14F7.t1, F14F7.6, ciao-2B, cdk-5, kel-3, lit-1, F29C4.t1, F29C4.12, cogc-8, fnta-1, F41A4.t1, F41A4.3, F56B3.4, mrps-25,
znf-782, cec-2, nhr-41, Y104H12A.t1, rpi-2, shq-1, 21ur-15588, Y69A2AR.8, Y54G2A.t5, Y54G2A.73, nlp-81, hrpa-1, elks-1, Y37E11B.6, F28F9.3, hlh-30, chat-1, R08C7.17, R08C7.19, ZK185.9, miro-1, elac-2, Y17G9B.8, slfl-4, 21ur-4486,
oops-1, C10G6.53, C31H1.98, Y73B6BL.t1, 21ur-13268, Y73B6BL.283, prg-2, try-3, C43G2.t1, C43G2.30, drh-1, F42C5.14, F42C5.16, Y40C5A.15, pam-1, ima-3, sucg-1, imp-3, npp-27, isp-1, islo-1, F42G8.16, H09I01.2, H09I01.4, D2096.5,
F08B4.3, snrp-3, pgm-3, C53B4.3, cpna-3, znf-706, C01F6.15, vps-26, copb-2, F38E11.25, F38E11.11, F38E11.23, wrt-3, F38E11.14, F38E11.21, trmt-10A, F25H8.2, rrp-1, C02F4.11, cyb-1, mir-51, F36H1.17, pfd-1, C08F8.13, adk-1,
R07H5.12, R07H5.13, B0035.3, pfd-4, B0035.22, M04B2.10, sec-24.1, F12F6.13, F12F6.14, F40F11.3, tag-30, ech-2, ZK822.t1, ZK829.13, T12G3.11, mig-32, ccr-4, F08G5.3, F08G5.t1, F08G5.18, vha-7, T23B5.3, ZK897.2, ZK897.8, rde-11,
crld-1, Y67H2A.7, W02A2.9, W02A2.12, uso-1, smy-10, 21ur-3398, C08F11.7, C08F11.6, 21ur-1580, 21ur-1591, 21ur-8030, 21ur-13533, 21ur-6526, iscu-1, lin-66, 21ur-12974, F52B11.2, K01G12.3, 21ur-9049, 21ur-7284, F02H6.2, 21ur-14324, 21ur-10857, 21ur-4662,
21ur-6845, 21ur-6019, 21ur-10922, F02H6.3, 21ur-5537, 21ur-13639, F02H6.4, 21ur-5535, Y57G11C.499, gdi-1, 21ur-6987, Y57G11C.1146, 21ur-13738, 21ur-5858, 21ur-15676, 21ur-9050, Y105C5B.t1, Y65A5A.1, Y65A5A.t2, 21ur-3464, 21ur-10432, Y51H4A.940, W03F9.1, srh-2, Y50D4C.5,
unc-60, F53E2.2, mrpl-39, ckb-4, C45H4.14, nhr-59, F53E10.1, T27C4.7, gid-7, cysl-3, Y45G5AM.6, algn-5, pmt-2, swt-7, mlk-1, C14C11.7, ZK40.4, ZK40.5, snb-1, ZC404.16, K11C4.6, K11C4.7, F10D2.13, F10D2.15, ddo-2,
F25E5.9, F25E5.1, snu-66, ints-9, C50E3.12, anr-36, C37C3.16, C37C3.18, snap-1, srp-7, C16D9.t2, C16D9.12, F45F2.10, his-35, his-41, ztf-9, ZK287.11, str-193, wdr-20, C08B6.8, C08B6.18, F22E12.9, F22E12.10, F22E12.12, T28B11.4,
T28B11.17, T28B11.18, T28B11.1, pas-2, D1054.1, math-33, mboa-2, pqn-70, mpst-1, D2023.6, R31.7, aman-2, ZC455.t1, ZC455.14, pqn-68, mpst-7, R186.9, sun-1, ifbp-1, gut-2, eea-1, F53C11.4, atfs-1, fntb-1, dlat-1,
hsp-16.20, F08H9.10, F08H9.14, clec-57, F08H9.11, F08H9.13, otub-1, unc-76, F28F8.t4, F28F8.11, F28F8.t3, F28F8.12, 21ur-12557, F40D4.17, C18D4.6, fbxa-210, C25F9.6, C25F9.10, Y43F8C.t3, Y60A3A.19, F19B2.12, B0250.5, mrps-12, sor-3, C04E7.t1,
C04E7.7, egl-17, F38G1.t2, ZK380.t2, meg-4, Y59E1B.t2, Y59E1B.5, lsy-2, T14F9.t1, T14F9.13, rpl-11.2, AH9.7, linc-78, crn-4, asna-2, F52H2.t1, F52H2.11, F52H2.14, cgef-1, tra-4, sec-3, T22B2.9, T22B2.12, dpy-23, R160.8,
pdi-2, C07A12.19, C05E11.3, ent-5, act-4, C24H10.2, C42D8.t1, C42D8.14, H28G03.9, F35C8.8, F35C8.9, gakh-1, F46G11.t1, F46G11.t2, F46G11.11, F46G11.14, R07E4.3, R07E4.5, T07H6.t2, sup-7, C03B1.16, epg-7, ZK154.t2, ZK154.t5, F22F1.t5,
F22F1.t6, F22F1.6, K02A6.3, F40B5.2, F12D9.t3, F12D9.5, C28G1.t2, C28G1.t3, C28G1.7, cyn-8, F18G5.t1, F49E2.5, F34H10.t1, F34H10.7, T09B9.1, ZC506.1, F19C6.9, F19C6.11, myrf-2, bet-2, F58A3.6, F55G7.1, F55G7.t2, F55G7.6, F57G12.6,
F57G12.12, F42F12.t1, T18D3.t1, R01H5.t1, R01H5.2, F17H10.t1, F17H10.8, rte-5, F02D10.t2, F02D10.11, C04A11.8, K11E4.t4, K11E4.7, F55F3.t2, F55F3.6, C31E10.5, C31E10.6, gfi-3, F33C8.9, wshc-2, atf-4, T04C10.11, ucr-2.2, T10B10.11, T10B10.12,
Y15E3A.8, Y15E3A.13, K09E9.3, ZK678.t1, ZK678.11, serp-1.1, T01B4.t1, T01B4.7, taf-3, twf-2, F38E9.8, F59C12.t2, F59C12.7, C30E1.9, pid-2, F53G12.4, F56C11.5, marc-4, Y48G1A.7, Y48G1A.1, 21ur-8411, Y65B4BL.3, eme-1, Y18H1A.4, shc-1,
Y34D9A.7, glrx-10, npr-23, R06A10.4, Y48G8AL.19, Y92H12BM.1, Y92H12BR.7, ints-3, Y92H12A.5, src-1, mab-20, Y71G12B.35, lsm-6, Y71G12B.10, pghm-1, anr-19, moag-4, phb-1, rpl-27A, Y37E3.27, epg-2, did-2, ddx-10, K07A3.4, K07A3.5,
Y23H5A.8, F32B5.6, cpz-1, F32B5.9, Y71F9B.21, snr-7, yop-1, Y71F9B.2, lron-11, W03D8.7, Y71F9AL.21, Y71F9AR.2, riok-1, nhr-64, rom-5, Y54E10A.25, Y54E10A.26, Y54E10A.27, edc-4, fbxa-203, Y47G6A.21, Y47G6A.22, T28F2.t1, D1037.1, ipla-4,
lin-59, larp-5, inx-12, C32E8.4, rpl-13, unc-11, mpc-2, pgk-1, T20F5.5, T21E3.2, F55C7.2, unc-89, kel-20, met-1, ZK973.1, dhc-1, 21ur-14920, T01A4.5, T01A4.8, D1007.15, Y119C1B.10, lmd-2, Y119C1A.1, B0041.10, xnp-1,
linc-91, rpa-2, M04F3.4, zig-7, ept-1, F21F3.6, mzt-1, pid-4, F54C1.6, pat-10, fncm-1, apm-1, F55A12.11, F55A12.15, F55A12.16, ppk-1, F55A12.12, F55A12.13, F55A12.14, erp-44.1, C09D4.4, F59A3.7, F59A3.14, 21ur-13310, tom-1,
vha-10, xrep-4, aprt-1, rpt-5, rad-8, oxy-5, lron-8, obr-4, pgp-2, unc-94, csn-2, B0025.7, ari-1.2, ari-1.1, haf-9, ZK484.11, T27A3.9, T27A3.12, nmrk-1, F56F4.t2, F56F4.11, anr-5, T09B4.t1, T09B4.8, mir-1,
T09B4.17, T09B4.3, T09B4.13, ech-1.2, T08B2.t1, T08B2.13, T08B2.14, C48E7.14, C48E7.1, C10G11.12, C10G11.17, C10G11.6, K04F10.7, R10A10.3, snt-4, nmtn-1, spg-20, tmed-3, 21ur-14797, maco-1, T23B3.1, W02D3.4, W02D3.13, unc-37, C37A2.t1,
pqn-20, C37A2.9, K02F2.5, K02F2.8, ulp-5, teg-4, rpb-5, asd-2, T21G5.7, smg-1, T10B11.6, C30F12.3, idhg-2, mstr-1, F22D6.14, unc-14, hpo-11, wago-1, 21ur-11100, cpg-3, ttx-7, mrpl-13, gpb-2, ZK524.4, T28F4.8,
nas-36, T25G3.1, prg-1, D2030.7, aex-1, F26A3.7, golg-5, T23G11.7, F30F8.10, pck-2, glb-26, pigu-1, T22C1.6, T22C1.11, T22C1.17, C54G4.11, C54G4.12, C54G4.16, rskn-2, C54G4.7, eif-2beta, lin-10, T28B8.1, F52B5.9, F52B5.7,
rpl-23A.2, D1081.15, D1081.16, D1081.20, rskn-1, snrp-27, cdk-8, F55H12.9, T08G11.9, mdt-31, C31H5.4, W06D4.t1, W06D4.9, chaf-1, nduf-7, slc-36.4, pyk-1, ent-6, F14B4.t2, F14B4.4, C12C8.t1, C12C8.t6, F16A11.7, F16A11.9, anr-20,
nkb-1, skr-1, calm-1, stn-1, F30A10.16, ile-1, K07A1.10, C04F12.t1, rpl-14, eat-16, C16C2.9, C16C2.10, K02A11.6, K02A11.9, F26E4.4, drsh-1, K10C3.4, K10C3.13, nhr-49, strl-1, F10G8.10, F10G8.12, F10G8.11, nubp-1, B0379.6,
tag-72, C25A1.1, C25A1.18, aha-1, C25A1.15, ZC247.2, wts-1, T20F10.2, Y106G6G.2, ZC434.4, madf-10, duo-3, row-1, F37D6.10, nlp-4, exos-3, ubc-25, mafr-1, B0511.2, B0205.9, H36N01.2, R13H8.5, C35E7.9, C35E7.t1, Y37F4.7,
Y37F4.11, Y37F4.12, Y37F4.6, Y52B11A.19, rsy-1, Y53H1A.2, C27C7.1, F32B4.t1, F15D3.t1, fbxa-217, rbm-3.1, hsf-2, Y53C10A.6, fbxa-124, hrpr-1, F58D5.2, linc-18, F14B6.t1, dpsm-1, dlk-1, T07D10.t1, T26E3.7, B0019.2, Y18D10A.4, gale-1,
M01E5.3, T04D3.t3, T04D3.10, W08E3.5, ola-1, wac-1.1, Y40B1A.5, C01A2.1, W05H12.4, Y40B1B.7, slc-25A46, ints-8, Y48G10A.9, agef-1, Y6B3B.14, Y6B3B.15, mir-2218.2, Y71A12B.18, F47G4.10, F47G4.13, pry-1, exoc-8, Y105E8B.7, bath-40, gpr-158,
F21F12.2, kin-1, F33H2.6, dog-1, F33H2.2, zipt-1, psf-2, enee-1, T25D3.4, T25D3.6, K01A2.10, C03H5.6, W08F4.21, frpr-14, K07E8.7, T02H6.11, T02H6.1, rfip-2, acdh-9, F28A10.13, fbxc-33, fbxc-41, fbxc-57, fbxc-14, K02E7.12,
linc-13, lin-42, fbxb-98, K09F6.13, B0281.4, F43C11.6, F43C11.14, mir-72, pqn-42, F53G2.12, usp-39, F22E5.13, sup-9, nspf-1, Y47G7B.2, wdr-31, T05A8.t2, T05A8.9, T05A8.10, nhr-119, K12H6.12, Y110A2AL.t1, pigw-1, T11F1.10, K08A2.14,
lido-13, Y25C1A.13, T10D4.6, chil-24, ZC239.6, F02E11.t1, F02E11.7, F39E9.10, F14D2.11, 21ur-14793, 21ur-8285, linc-11, 21ur-14923, F19B10.13, F54D10.4, lido-15, fbxa-24, F53C3.6, K10G6.10, K10G6.9, W06A11.4, C01F1.5, paic-1, hlh-1, M03A1.t1,
M03A1.t2, M03A1.10, M03A1.11, M03A1.12, ipla-1, hmg-11, clec-140, F10G7.5, tsn-1, F10G7.9, tag-151, F10G7.10, pgm-1, gst-9, btbd-10, ZK546.5, vps-24, eif-1, golg-2, F33G12.7, dsh-2, C34F11.16, C34F11.17, C34F11.10, C34F11.11,
EGAP2.2, mog-5, fbxl-3, sls-2.2, C17C3.23, T25E4.t1, T25E4.3, ttc-4, spig-18, C17G10.14, C17G10.11, C25H3.3, F10C1.t2, F10C1.17, F10C1.18, ZK1248.19, sls-2.1, B0034.15, B0034.8, B0034.16, R12C12.7, rbbp-5, tpp-2, sma-6, C32D5.16,
C32D5.19, txt-18, C32D5.8, C32D5.11, ctsa-4.1, R05G9.1, F18C5.14, mpz-3, F18C5.t1, F18C5.13, C56C10.7, icd-1, C56C10.14, C56C10.15, vps-33.2, gyf-1, gldi-2, F31E8.13, F31E8.17, F31E8.20, egl-27, C04A2.9, tbc-6, C04A2.t1, C04A2.11,
F22D3.7, F22D3.8, flcn-1, mir-8192, znf-598, cth-2, him-14, T02G5.7, F10E7.5, msra-1, ZK1290.5, ZK1290.22, F35D2.16, R07G3.14, pde-4, cdk-11.1, moa-2, T09A5.5, sds-22, T01H3.3, vha-4, T01H3.5, rev-1, 21ur-15116, C08B11.9,
chst-1, C41C4.9, C41C4.11, C41C4.15, ire-1, C41C4.20, F10B5.2, M110.3, cct-4, nst-1, F14E5.2, M05D6.5, T13H5.1, prp-9, mrps-18B, bcs-1, F54C9.7, cpf-1, rpl-26, F28C6.11, pyr-1, F07H5.3, F07H5.5, F46C5.9, ddx-19,
tomm-40, F37B12.3, jun-1, T24H10.11, sec-5, pir-1, aqp-2, C01G6.13, cam-1, rab-39, zfp-2, mrpl-53, hal-3, taf-8, aqp-10, T10B9.11, T10B9.12, cyp-13A2, vgln-1, C08H9.16, C05C10.2, dtmk-1, aakg-5, bath-38, F52H3.11,
daf-19, gsox-1, tts-2, mec-15, nrde-2, 21ur-14788, C07E3.15, T09F3.5, R166.2, set-14, mir-2216, tceb-3, F38A3.4, T06D8.11, T06D8.13, T06D8.17, cchl-1, C47G2.9, hacl-1, B0334.17, ooc-3, prel-1, emc-5, F54D5.5, F54D5.20,
F54D5.21, gfat-1, F07A11.9, F07A11.12, ZK20.9, sfxn-1.4, alh-8, F44E5.16, F44E5.4, F44E5.5, F44E5.1, F43G6.8, mir-45, ZK930.13, Y17G7B.12, Y17G7B.24, Y17G7B.8, cyn-16, Y57A10A.3, Y57A10A.13, tric-1B.2, Y57A10A.29, F49C5.t2, Y38E10A.24, gsy-1,
Y38F1A.11, hphd-1, gfm-1, F32A11.5, W09H1.3, W09H1.4, W09H1.7, mrpl-20, C01B9.5, ZK131.14, citk-1, W07G1.7, W01G7.6, daf-5, K09E4.4, cacn-1, xrn-2, efhd-1, ace-4, Y54G11A.9, pfs-2, C13B4.t1, C13B4.5, C38C6.t1, C38C6.9,
Y54E2A.4, nhr-61, Y53F4B.45, Y46E12BL.8, H10E21.1, pat-4, lec-6, W02B3.3, rps-29, zip-2, K02F3.15, rnp-5, tag-51, arx-4, ucr-2.3, T24C4.5, fbxa-11, fbxa-67, T12B5.16, Y71D11A.7, Y92C3A.t2, Y92C3A.9, Y119D3B.t1, Y119D3B.24, fbxa-76,
fbxa-37, Y82E9BR.3, Y82E9BR.27, Y82E9BR.30, M01G5.10, Y67D2.10, Y67D2.2, eelo-1, hsp-60, Y22D7AR.2, fbxa-13, Y46E12A.11, clp-4, mboa-6, fbxa-48, Y54F10BM.3, Y54F10BM.9, iffb-1, fbxa-66, W04B5.8, E02H9.13, Y54F10AM.11, Y71H2AM.t1, Y71H2AM.28, nduc-2,
F56F11.2, H06I04.11, H06I04.12, H06I04.13, Y53G8B.t5, nipa-1, R148.5, R148.3, K01A11.t1, K01A11.6, K01A11.3, C34C12.12, rsu-1, C34C12.7, C14B1.3, F34D10.3, F34D10.4, lec-4, acy-3, T24A11.7, T24A11.8, R13G10.5, C36A4.4, tir-1, F37A8.7,
E03A3.11, dnj-16, xbp-1, R10E4.11, cdk-12, pals-28, 21ur-15030, C28A5.7, C28A5.9, C28A5.t3, C28A5.10, ceh-43, C28A5.t2, C28A5.12, atf-7, mrps-34, cisd-3.1, M88.10, imph-1, sel-5, wdr-48, sel-2, F10F2.12, T04A8.8, F17C8.12,
F17C8.13, B0393.8, mel-28, C35D10.19, F26F4.5, F26F4.6, cee-1, F26F4.9, rpb-2, C26E6.13, C26E6.14, tmem-131, F54D8.7, dpy-17, grwd-1, rbm-42, ztf-8, paqr-2, F09F7.6, rpc-2, B0336.13, rpl-23, ida-1, B0244.14, B0244.t1,
B0244.t3, B0244.13, Y37B11A.8, R12B2.7, R12B2.9, R12B2.10, W04D12.1, mig-21, F01F1.2, F01F1.16, C28H8.2, tdo-2, ubq-1, nono-1, nfm-1, rps-3, sna-3, C23G10.1, C18F10.7, rpn-13, akap-1, thoc-2, C56G2.15, C16A3.6, let-716,
C16A3.2, nas-4, let-721, pole-3, C13B9.2, rbf-1, R05H11.2, R05H11.4, F28F5.t1, F28F5.8, F28F5.10, K04C2.t3, K04C2.10, brd-1, K04C2.2, T07E3.4, T07E3.3, brc-2, byn-1, F11H8.t1, fubl-2, rpia-1, B0280.9, ogt-1, rps-21,
21ur-10581, 21ur-7304, R151.1, R151.14, mir-2214, B0361.13, B0361.9, B0361.14, lab-2, kap-1, C07H6.15, C07H6.17, R13A5.7, C18H2.7, ncl-1, ZK112.4, kcmf-1, snr-5, fahd-1, ZK688.5, ZK688.7, C29E4.11, F54H12.10, C06G4.t1, C06G4.7,
hrpk-2, mdt-30, rpl-21, C14B9.10, C14B9.11, atg-13, C50C3.15, fbxl-1, C02F5.15, pbs-6, cids-1, crn-7, F09G8.7, F10E9.16, F10E9.23, ZK353.12, lap-1, sor-1, rpn-3, hsp-110, C30C11.14, F42H10.16, C04D8.2, C04D8.4, C02D5.4,
C02D5.2, F22B7.t3, F22B7.9, anmt-1, B0303.4, B0303.7, sma-2, snap-29, K02D10.7, 21ur-13651, plg-1, mir-238, mir-90, K01F9.7, ZK637.14, tpk-1, pde-2, sec-16A.1, ZK512.2, ZK512.4, T23G5.3, saeg-2, clip-1, cpb-1, ufc-1,
C40H1.11, K04H4.12, cpar-1, nlp-36, dars-1, ctr-9, mrps-23, mut-7, hcp-3, 21ur-9360, C07A9.9, cdk-1, T05G5.4, ech-6, R10E11.12, riok-3, ZK632.15, gtap-2, cnx-1, ZK632.16, panl-3, ZK632.10, ZK632.11, K11H3.4, cyld-1,
mog-1, rgs-1, C05B5.13, gtf-2H2C, nuaf-7, mett-10, gtf-2H3, ham-3, ZK1128.7, ZK1128.9, T20G5.16, chc-1, inpp-4B, tbx-9, C38H2.4, M03C11.3, M03C11.6, H04D03.5, enu-3.1, smrd-1, swt-4, Y39A1A.28, K11D9.8, tmie-1, unc-119,
W05B2.8, exos-1, W09D6.1, Y47D3A.14, aakb-2, T28D6.5, pen-2, T28D6.6, T28D6.t2, T28D6.11, xpb-1, ceh-92, Y66D12A.6, Y41C4A.17, Y41C4A.29, Y41C4A.24, taf-12, ccf-1, trap-4, wah-1, Y56A3A.33, zip-1, Y49E10.t1, Y49E10.32, tat-1,
Y49E10.18, pstk-1, cccp-1, Y111B2A.32, Y111B2A.33, arx-5, Y37D8A.6, cec-7, enu-3.5, npp-25, mrps-10, bckd-1A, ZK1010.10, zig-8, gly-5, Y43F4A.t1, Y43F4A.6, F56A8.4, set-25, pgm-2, Y76A2B.10, mmad-1, aldo-1, taf-9, T12D8.11,
W06F12.7, Y38C1AA.1, R02D3.8, pat-6, grl-26, K02D7.t1, K02D7.8, spl-1, T07A9.12, 21ur-12468, W03G1.5, gex-2, C05G6.t1, C18H7.16, col-103, Y55F3BR.15, Y55F3BR.18, Y55F3BR.19, Y55F3BR.t1, Y55F3BR.16, Y55F3BR.9, Y55F3BR.17, Y55F3AM.11, Y55F3AM.13, C44B12.9,
clp-7, hxk-3, nhr-87, rps-28, ptpn-22, snn-1, cmk-1, Y76B12C.3, trap-3, Y38F2AR.16, Y38F2AR.17, Y38F2AR.19, Y69A2AR.48, Y69A2AR.t1, Y69A2AR.t3, Y69A2AR.37, Y69A2AR.38, Y94H6A.16, ubc-8, Y54G2A.40, Y54G2A.36, Y54G2A.68, Y54G2A.69, Y67D8C.16, phkb-1,
cyp-25A5, B0546.3, C04C3.4, F58E2.4, ced-10, unc-33, M57.t1, Y37E11C.3, B0212.t1, B0212.7, Y37E11B.1, Y37E11B.11, Y37E11B.16, madf-9, nape-2, 21ur-14903, nape-1, M02B7.2, algn-14, bris-1, F28F9.15, W02C12.4, C35B1.2, C35B1.t1, K06B9.2,
W03B1.5, tald-1, Y24D9A.13, R08C7.11, R08C7.16, nspg-10, F29B9.5, col-111, cif-1, K08F11.1, Y17G9B.4, dpf-5, C02B10.3, 21ur-5430, soc-2, 21ur-6661, sls-2.17, 21ur-8976, Y4C6B.t1, 21ur-5279, Y4C6B.98, 21ur-7762, cec-6, ari-2, mir-228,
T12E12.44, 21ur-3446, 21ur-14540, 21ur-2239, 21ur-14129, 21ur-8200, 21ur-11244, 21ur-8766, 21ur-7508, 21ur-4099, 21ur-2427, 21ur-4721, 21ur-7646, 21ur-7216, 21ur-8922, 21ur-5484, 21ur-15064, 21ur-6602, 21ur-13885, 21ur-10524, fkh-7, 21ur-3187, 21ur-8481, 21ur-10079, skn-1,
21ur-10289, lntl-1, 21ur-4276, 21ur-9408, 21ur-15008, 21ur-987, 21ur-14959, 21ur-8307, H04M03.3, 21ur-198, 21ur-9873, inx-7, 21ur-97, 21ur-3140, 21ur-4913, 21ur-14516, 21ur-3644, 21ur-401, B0350.67, B0350.80, B0350.84, 21ur-11542, 21ur-9309, 21ur-12530, kcc-2,
21ur-5295, ugt-20, 21ur-4109, 21ur-11431, 21ur-9826, 21ur-7661, C11D2.4, hil-2, mir-8201, sqd-1, nssp-40, 21ur-12837, 21ur-12696, Y73B6BL.31, Y73B6BL.282, Y73B6BL.284, 21ur-12904, 21ur-6826, C01G5.25, 21ur-6496, C43G2.25, C43G2.26, C43G2.27, drh-2, 21ur-10091,
21ur-15238, C17H12.36, C17H12.10, C17H12.31, 21ur-14312, 21ur-8870, C05B10.15, C05B10.19, C05B10.21, tre-2, T05A12.7, 21ur-13445, B0478.24, him-3, pgl-1, Y43B11AR.3, ZC477.15, cyn-12, hecd-1, C42D4.18, srlf-7, C42D4.17, D2024.14, 21ur-14659, C06E4.4,
C06E4.6, rps-8, F42C5.9, F42C5.12, mob-3, 21ur-12255, T12B3.7, C48A7.9, pycr-4, F32E10.10, cdgs-1, ric-3, mvb-12, ntl-4, rps-2, C49H3.12, C49H3.15, mcm-3AP, F20D12.10, C26B2.12, sax-7, Y42H9AR.4, C07G1.14, nhr-66, Y59H11AR.6,
21ur-13215, Y59H11AR.9, Y59H11AR.4, F42A9.18, F42A9.6, F42A9.8, lin-49, F42A9.11, ints-6, hst-1, klp-11, F20C5.11, C33D9.8, exc-5, col-3, col-117, T28C6.8, egc-2, D1046.16, C53D6.t1, C53D6.12, C53D6.18, C53D6.6, msa-1, nrfl-1,
F23B2.9, C46C2.8, C46C2.11, C46C2.12, F49C12.12, coa-4, T20D3.14, F38E11.9, C33A12.3, amph-1, 21ur-8796, C28D4.10, nhr-97, mir-5551, T13H10.9, dis-3, mspn-1, gkow-1, sir-2.1, pges-2, egl-21, ced-5, F01D4.5, C02F4.9, C02F4.10,
allo-1, rbm-22, lgg-2, Y69E1A.15, Y69E1A.9, Y43E12A.3, F13H10.8, F13H10.10, F13H10.11, mir-53, kdin-1, F36H1.14, ttr-16, pigk-1, dnj-1, B0035.19, sart-3, 21ur-12556, memi-3, cyp-31A2, kin-4, F22B3.15, H21P03.8, H21P03.6, H21P03.7,
gfl-1, M04B2.4, F40F11.6, Y24F12A.1, ragc-1, ZK809.10, ZK792.10, mob-1, C29E6.13, ZK617.t1, ZK617.10, ZK617.14, unc-22, ZK617.11, ZK617.23, ZK617.26, ZK617.8, ZK617.18, T12G3.4, bre-5, spt-5, lin-24, B0001.2, C42C1.12, ufd-1,
ZC518.8, 21ur-14986, K08E7.10, eak-7, txt-19, srf-3, mbk-2, dli-1, exos-4.1, tin-9.2, JC8.17, JC8.4, unc-26, rplp-2.2, popl-7, Y62E10A.24, rab-19, dcap-2, fbxa-215, 21ur-5002, 21ur-8910, tlp-1, 21ur-14590, lact-9, 21ur-1127,
21ur-3098, 21ur-11147, 21ur-11384, 21ur-3500, 21ur-6372, B0513.4, rpl-29, 21ur-10153, 21ur-5167, 21ur-4895, 21ur-11747, 21ur-6953, Y37A1B.t1, Y37A1B.334, Y37A1B.330, Y37A1B.331, Y37A1B.336, F52B11.5, 21ur-3528, 21ur-3402, 21ur-11168, 21ur-5750, 21ur-15088, 21ur-8701, 21ur-8263,
Y67A10A.14, 21ur-7591, 21ur-10179, Y67A10A.13, 21ur-3019, 21ur-12198, 21ur-11713, 21ur-4553, 21ur-9514, 21ur-8995, 21ur-15269, 21ur-916, 21ur-14429, 21ur-7402, 21ur-6848, F13G11.t1, 21ur-1880, 21ur-15674, 21ur-14944, 21ur-10270, 21ur-11392, 21ur-5888, F13G11.145, Y57G11C.33, 21ur-5343,
21ur-4094, 21ur-3468, 21ur-8862, Y57G11C.57, melo-1, nuo-3, Y57G11C.1147, oig-5, Y57G11C.22, 21ur-847, 21ur-12495, 21ur-13046, 21ur-10291, 21ur-14646, 21ur-5629, 21ur-7109, 21ur-10216, 21ur-12202, 21ur-2834, 21ur-6581, 21ur-7143, Y57G11C.1136, 21ur-15504, 21ur-4371, 21ur-6928,
21ur-14618, 21ur-1973, 21ur-4778, 21ur-5047, 21ur-14306, qars-1, mir-1833, Y41E3.458, 21ur-4914, 21ur-5224, 21ur-7809, 21ur-6973, Y73F8A.5, 21ur-1254, 21ur-13484, 21ur-14477, 21ur-12294, 21ur-13683, 21ur-6939, 21ur-5770, sup-24, Y73F8A.1165, 21ur-3201, Y73F8A.1159, 21ur-3185,
21ur-794, 21ur-7423, 21ur-8889, 21ur-10547, 21ur-4785, 21ur-3785, 21ur-8973, 21ur-10638, 21ur-8271, 21ur-9245, Y105C5A.1268, Y105C5A.1272, 21ur-9425, Y105C5A.1283, 21ur-1867, 21ur-8767, Y105C5B.t4, Y105C5B.1415, Y105C5B.19, 21ur-8660, 21ur-6651, 21ur-1368, 21ur-201, 21ur-670, 21ur-4701,
21ur-8652, 21ur-9912, 21ur-12378, 21ur-6144, 21ur-11366, 21ur-4532, 21ur-1215, 21ur-10254, 21ur-13071, 21ur-6492, 21ur-12855, 21ur-13200, 21ur-7757, 21ur-15176, Y7A9D.t1, Y7A9D.63, Y7A9D.64, Y7A9D.65, set-26, 21ur-8609, Y43D4A.5, Y43D4A.t2, Y116A8C.43, Y116A8C.29, itsn-1,
21ur-1746, 21ur-10467, 21ur-14683, 21ur-10444, 21ur-5685, 21ur-15660, 21ur-14810, 21ur-12913, 21ur-10332, 21ur-12532, atgp-1, ceh-88, C49C3.6, W03F9.2, sftb-2, cfap-36, Y108G3AL.10, Y108G3AL.8, Y108G3AL.9, nhr-58, F48G7.4, nhr-83, nhr-190, fbxb-72, R09E12.9,
R13D11.4, fmo-5, wrb-1, Y50D4A.4, C39F7.1, tank-1, K02H11.9, cdc-25.2, nhr-256, ZK697.16, hsp-16.2, hsp-16.41, comt-3, lbp-9, F22F7.2, cyp-33C2, nhr-133, nhr-184, nhr-56, nhr-134, cyp-33C4, cyp-33C5, cyp-33C7, F41B5.1, nhr-182,
nhr-228, acr-17, T03D3.5, F37B4.10, cyp-33C9, Y73C8B.3, Y73C8B.9, Y73C8B.2, arrd-19, arrd-20, arrd-21, gst-33, rpl-11.1, srh-212, cyp-33C8, nhr-156, D1065.6, D1065.7, nhr-57, Y45G5AM.3, unc-62, K03B4.1, tig-2, abhd-5.2, Y58A7A.3,
Y58A7A.5, Y58A7A.8, B0238.15, C10G8.t1, C10G8.9, CD4.13, mrpl-48, CD4.8, F25B4.7, pgph-3, mir-253, F44E7.5, F44E7.13, F44E7.15, F26F12.3, F26F12.11, pcm-1, mcp-1, C10F3.16, C10F3.15, picc-1, F17A9.4, W06H8.15, str-206, W06H8.6,
W06H8.12, W06H8.13, W06H8.14, W06H8.17, K08B12.9, dmd-7, K08B12.6, K08B12.8, F31F7.1, 21ur-15384, hpo-19, acl-8, ubh-1, acs-1, F46E10.14, twk-10, K04A8.t2, K04A8.t3, T10H9.10, ZC404.17, T19F4.5, T19F4.6, T05B11.12, xpo-1, ZK742.8,
srx-11, abhd-12, natb-1, Y97E10AL.4, Y97E10AR.4, Y97E10AR.6, F43H9.3, W02D7.6, his-5, his-6, F41E6.12, ddn-1, B0507.2, unc-23, T27E4.7, T27E4.10, T27E4.12, T27E4.15, T27E4.22, F21C10.10, F21C10.17, col-144, col-10, sphr-1, T18H9.10,
F07C3.14, acl-14, F36D4.11, C50F4.6, rgef-1, rtfo-1, K09G1.1, rbx-1, R07B5.10, R07B5.11, clp-9, C50H2.16, C27H6.12, T06E8.2, T06E8.6, F57A8.1, T06E8.3, T06E8.8, yif-1, C51E3.11, C51E3.12, rop-1, gna-1, srdf-3, arx-2,
nol-56, K07C5.11, pap-1, F29F11.17, F29F11.12, F29F11.13, F29F11.14, D1054.3, secs-1, C29A12.22, F53H10.4, F32D8.12, F17C11.21, F17C11.24, F17C11.4, anr-43, pak-2, T04C12.21, act-1, T04C12.16, T04C12.25, T04C12.27, T04C12.29, T04C12.22, T19C4.t1,
T19C4.19, gpa-1, T19C4.11, T19C4.16, cnb-1, F55C10.8, K03B8.t1, 21ur-12485, K03B8.18, F57B7.9, T11F9.13, ccch-1, F38B7.15, F38B7.16, F38B7.14, F38B7.3, F38B7.17, nhr-68, H12C20.7, F43A11.8, piit-1, T27F2.5, T27F2.6, F46F3.14, F46F3.18,
R13H4.11, pkc-1, F10C2.10, clh-6, pqn-53, R07B7.9, R07B7.10, nhr-154, C27A7.5, rnp-1, ogdh-2, F55C5.16, twk-13, R04F11.t1, miga-1, K01D12.18, K01D12.20, pals-37, egl-10, F28C1.10, F28C1.11, F45D3.10, sel-1, C14C10.8, lin-25,
ccch-3, istr-1, C15C8.4, C15C8.5, C15C8.11, ZC443.8, T16G1.18, try-10, scyl-1, C34B4.11, C34B4.4, B0365.10, him-17, C50B6.3, Y2H9A.4, frm-10, C56A3.4, C56A3.5, H37A05.6, twk-32, sptl-3, srh-24, ric-7, him-5, D1086.3,
smy-3, ceh-74, F40G12.7, F47B8.3, rpoa-12, F23B12.12, srz-97, ril-1, C53A5.18, ccnk-1, R11H6.5, haf-7, ret-1, W06A7.6, W06A7.8, ZC412.13, ZC412.15, ZC412.t1, ZC412.10, ZC412.12, T01C3.3, rps-16, cng-1, F14H8.8, C01G10.9,
C01G10.10, pqn-71, prde-1, str-12, fbxa-153, Y6E2A.4, F36G9.4, nhr-50, his-3, his-4, T10C6.19, his-1, his-2, slc-9B.2, F57G8.t1, F57G8.t4, F57G8.12, nhr-193, F57G8.t2, F57G8.t3, F57G8.13, W08G11.3, F13A7.11, F26D2.3, 21ur-12126,
W06G6.t1, fbxa-206, Y102A5C.2, fbxa-90, F31E9.6, ztf-25, Y37H2A.16, Y51A2D.28, Y51A2D.33, egas-1, ubc-19, Y69H2.7, Y17D7C.3, Y17D7C.9, linc-25, C54E10.6, pph-5, Y39B6A.3, Y43F8B.2, Y43F8C.3, Y43F8C.7, mrps-28, linc-81, K02E2.6, K02E2.11,
B0250.16, B0250.17, Y38H6C.9, fbxa-150, Y38H6C.16, dnj-25, hif-1, tpan-1, sbt-1, unc-80, amx-3, acs-12, Y73B3A.18, Y73B3A.23, gcp-2.1, M02E1.1, ife-2, ceh-93, F38G1.t1, F38G1.5, F28C10.3, F13C5.2, rund-1, attf-5, lgl-1,
ZC13.1, tbc-11, pifk-1B, sec-22, stau-1, F49E7.t1, F49E7.t2, F49E7.3, F49E7.4, snx-1, dhs-25, D1005.10, tts-1, F09E10.10, F09E10.14, T26C11.9, Y40A1A.6, T14F9.2, vha-15, mir-8196.1, dhhc-9, rabr-1, R11B5.t1, R11B5.11, R11B5.12,
R11B5.t2, R11B5.3, F52H2.13, F52H2.t2, F52H2.10, F52H2.5, nhr-40, T03G6.t1, C09B7.2, T14G11.1, mai-1, gcc-1, C15C7.12, F40F4.7, ZK816.3, ZK816.8, ZK816.9, ZK563.t1, ZK563.8, sorf-1, C18B2.4, sax-1, R11G1.2, F35A5.8, C16B8.t1,
C16B8.t2, C16B8.t3, C16B8.8, R02E12.t1, ZK470.2, vha-12, hpk-1, W01H2.8, aps-2, atg-16.1, asb-2, tmyb-1, T13H2.7, T13H2.9, T13H2.6, T13H2.8, hyl-2, K02G10.9, K02G10.14, dhhc-10, ZC8.6, sek-3, Y34B4A.7, Y34B4A.2, ags-3,
ift-81, F32A6.8, rgs-6, C41G11.15, C54H2.10, C54H2.11, sym-3, acs-17, F22F4.8, C15H9.4, C14F11.t1, C14F11.16, C14F11.29, C14F11.34, T07H6.t1, cdf-1, mdl-1, F41B4.3, F46H5.2, 21ur-14279, T08A9.t1, T08A9.15, coh-1, F48E3.t1, F08C6.13,
F08C6.17, ZK154.4, ZK154.5, ZK154.6, C54D2.14, C14F5.10, C14F5.11, 21ur-13424, unk-1, C34D10.5, C34D10.1, xol-1, F22F1.t1, F22F1.10, F22F1.t8, F22F1.t9, F22F1.7, F22F1.8, mir-237, F22F1.t2, F22F1.t3, F22F1.5, F22F1.t4, F22F1.9, M60.4,
sec-16A.2, R09F10.8, F55E10.9, F55E10.10, tbc-18, tag-123, sdha-1, D2021.5, D2021.6, dhhc-14, utx-1, H35N09.1, H35N09.2, K01A12.t1, K01A12.t2, K01A12.t4, K01A12.t5, K01A12.5, F12D9.t4, chup-1, R04E5.8, R04E5.9, R04E5.t1, R04E5.t2, R04E5.t3,
R04E5.13, R04E5.14, C28G1.2, sec-15, C28G1.t1, C28G1.8, C28G1.9, C28G1.t4, C28G1.t5, D1009.t2, sup-28, D1073.3, T25B6.t2, T25B6.10, F47E1.t1, F47E1.13, H08J11.t2, H08J11.t3, H08J11.3, H08J11.5, H08J11.13, tmbi-4, vav-1, C35B8.6, F18G5.t2,
21ur-13848, oga-1, memb-1, ZK899.t1, ZK899.9, ZK899.10, F49E2.t1, gpx-5, C11E4.8, C11E4.t1, ipla-2, mrp-4, phf-34, tsp-21, C17G1.9, C17G1.11, W07E11.7, T06H11.t1, unc-115, F09B9.t2, erd-2.1, nucb-1, Y49A10A.2, rme-4, syd-2,
F59F5.9, nhx-5, M79.11, M79.14, F11A1.t1, T01C1.t1, T01C1.9, suca-1, F47B10.12, F47B10.11, nas-10, K09C8.t1, K09C8.11, C05C9.t1, C05C9.t2, hst-2, snrp-40.1, pek-1, lin-14, T25C12.8, T25C12.9, T25C12.7, sdc-2, T04F8.t1, T04F8.15,
T04F8.2, noca-2, smcl-1, C40H5.t1, C40H5.13, mir-239.1, C34E11.9, C34E11.20, F55G7.t1, set-6, cab-1, C23H4.10, C23H4.11, F19H6.t1, T18D3.1, T18D3.9, atf-6, C02B4.t2, C02B4.8, C52G5.2, C52G5.t1, T14G8.3, bcat-1, K02A4.3, K02A4.11,
K02A4.13, K02A4.14, C05E7.t3, F11C1.1, F11C1.7, mir-54, F09A5.11, nhr-32, K09A11.t1, R04D3.t4, R04D3.14, R04D3.t2, sir-2.2, C49F8.10, C49F8.11, C29F7.t2, F02D10.t3, F02D10.14, H06A10.t1, H06A10.3, pab-2, F54B11.5, bra-1, K11E4.t1, K11E4.11,
pix-1, nkb-3, F55F3.9, ekl-5, alg-1, F48F7.6, rte-1, C04C11.8, C04C11.25, dyc-1, C33G3.11, C33G3.t2, C33G3.12, ceh-89, rtw-5, K04C1.2, F23D12.t1, F23D12.t2, M163.13, M163.15, his-24, M163.19, linc-54, H01A20.2, H01A20.4,
F54E4.11, F54E4.14, F54E4.3, F54E4.5, F54E4.8, F54E4.6, F54E4.10, C26G2.t1, C26G2.7, sucl-1, F42D1.t1, mbk-1, C27C12.1, C27C12.4, F20D1.3, rbg-1, H40L08.3, H40L08.4, H40L08.9, H40L08.1, C11G10.t1, T10B10.10, F39B1.t1, mir-1829.3, F39B1.5,
F46F2.12, F46F2.9, Y15E3A.5, nkat-3, ergi-3, ZK678.t2, ZK678.t5, ZK678.t4, Y7A5A.t1, Y7A5A.t4, Y7A5A.14, Y7A5A.16, acl-1, B0395.3, ndrr-2, F09C8.4, R11.t1, F23A7.3, T01B4.t4, T01B4.4, T01B4.8, F59C12.t3, F59C12.9, F59C12.11, C06G1.t3,
C06G1.t4, C06G1.15, C06G1.t2, C06G1.11, C06G1.t1, T01C8.9, aak-2, T20F7.1, C30E1.t1, mdt-1.2, C53C11.4, fubl-3, C36E6.2, nhr-1, C16H3.t1, C16H3.t2, C16H3.6, C16H3.7, ncs-7, H18N23.2, anr-17
